Relations of Homo sapiens NOTCH3 in MSigDB transcription factor motif sets, through Pathway Commons

NOTCH3 has its expression controlled by GTF3A; LEF1; MAZ; SMAD1; SMAD4; SOX9; SP1; TFAP2A; TFAP2C.